pyloric stenosis
Homo sapiens, Harmonizome dataset DISEASES Text-mining Gene-Disease Association Evidence Scores

Set type: disease
Association: gene-disease associations from automated text-mining of biomedical literature
Measurement: association by text-mining

Genes (109):
GAST, ASB12, TMEM164, NXT2, RTL9, MLN, AMMECR1, NKX2-5, GUCY2F, AMER1, CAVIN1, KCNE5, IDI1, NOS1, AGPAT2, TAC1, BSCL2, TRPM5, ACSL4, ASS1, ATP12A, ATP4A, TRPC5, TRPV3, VIP,
SST, SPAG7, TRPC6, TRPC4, NEU2, TRPM6, RGS5, PAF1, GRP, CSNK2A1, FOXD3, KCNN3, ASL, TRPV5, DLG4, NPTXR, IRF6, SOX9, PYCR1, SIX5, CCK, SPSB1, ADGRV1, TRPC1, NIPBL,
TRPM7, CRYGD, SLC26A3, TRPA1, TRPM8, TRPV6, PER1, HMOX2, CSN1S1, CD8B, MBNL1, SLC6A2, ISL1, TRPV4, NTF4, SRD5A2, RET, CAV1, NPPC, GDNF, DHCR7, GUSB, HDC, DMD, AFF2,
BCHE, ITGA2, ERBB2, MTM1, NPY, GCG, TP63, SERPINB3, GRIN2A, TEF, NPS, CAV3, STS, NOS3, COL4A5, IGF1, GFAP, NTF3, MYH11, VCL, TTN, CALCA, HBEGF, KIT, GRN,
DNM2, DECR1, TYMP, TRPV1, GATA3, COL1A2, NGFR, DAG1, SLC6A4
